Disease: Fibrosis of pleura
Species: Homo sapiens
Database: DisGeNET, all sources
UMLS: C2720436
Class: Disease or Syndrome

Score below 0.1, mostly text-mined (19):
AGT, ANGPT2, BMP7, VPS51, CAPN1, EDN1, F2R, FGF9, IL18, CXCL10, KIF5A, LLGL1, SERPINE1, S100A4, TGFA, TGFB1, CRISPLD2, MIR18A, MIR4739
